# calcium ion transmembrane transport

Organism: Candida albicans SC5314
Source: Gene Ontology annotations
Aspect: biological process
Evidence codes: IBA biological aspect of ancestor; IEA electronic annotation

A process in which a calcium ion is transported from one side of a membrane to the other by means of some agent such as a transporter or pore.

Genes annotated directly (5):
- CAALFM_CR10800CA (uncharacterized protein): involved in, IBA
- GDT1 (putative ribosome biosynthesis protein): involved in, IBA
- PMC1 (calcium-transporting ATPase): acts upstream of or within, IEA
- PMR1 (Ca(2+)/Mn(2+)-transporting P-type ATPase): acts upstream of or within, IEA | involved in, IBA
- VCX1 (Vcx1p): involved in, IBA

Further genes annotated to more specific terms (4):
YVC1 FLC2 MID1 CCH1

Identifier: GO:0070588
Synonyms: calcium ion membrane transport; transmembrane calcium transport
Parent terms: is a calcium ion transport; is a monoatomic cation transmembrane transport
Child terms with annotated genes: calcium ion transmembrane import into cytosol (4)
